Organism: Homo sapiens
Source: Probes & Drugs

Targets (6):
- KCNH2 (potassium voltage-gated channel subfamily H member 2): cellular pActivity 4.7
- CYP2C9 (cytochrome P450 family 2 subfamily C member 9): biochemical pActivity 5.75
- CYP2D6 (cytochrome P450 family 2 subfamily D member 6 (gene/pseudogene)): biochemical pActivity 4.47
- ERVW-4 (endogenous retrovirus group W member 4): biochemical pActivity 7.09
- CYP3A4 (cytochrome P450 family 3 subfamily A member 4): biochemical pActivity 4.27
- CYP2C19 (cytochrome P450 family 2 subfamily C member 19): biochemical pActivity 5.84

Compound: HIV-1 inhibitor-8
